Pathway: vitamin K-epoxide cycle
Species: Homo sapiens
Database: Biocyc, Enrichment Map gene sets
Identifier: PWY-7999

Genes (4):
GGCX NQO1 VKORC1 VKORC1L1
